Term: amino acid metabolic disorder
Species: Homo sapiens
Database: DISEASES (Jensen lab), knowledge channel; confidence from 1 to 5
Description: An inherited metabolic disorder that is characterized by impaired synthesis and degradation of amino acids.
Identifier: DOID:9252
Synonyms: amino acid metabolism, inborn error; amino acid metabolism, inborn errors; Amino Acid Metabolism, Inherited Disorders; Congenital Amino Acidopathy; inborn amino acid metabolism disorders; inborn amino acidopathies
Parent terms: is a inherited metabolic disorder
Child terms with annotated genes: hypermethioninemia (3); 2-hydroxyglutaric aciduria (4); serine deficiency (1); cerebral creatine deficiency syndrome (3); organic acidemia (21); GABA aminotransferase deficiency (1); succinic semialdehyde dehydrogenase deficiency (1); gamma-amino butyric acid metabolism disorder (2); multiple acyl-CoA dehydrogenase deficiency (4); lysinuric protein intolerance (1); Brunner syndrome (1); mitochondrial DNA depletion syndrome 5 (1); hyperprolinemia (2); glutathione synthetase deficiency (1); aromatic L-amino acid decarboxylase deficiency (1); pentosuria (1); fumarase deficiency (1); isolated sulfite oxidase deficiency (1); prolidase deficiency (1); nuclear type mitochondrial complex I deficiency 20 (1); Hartnup disease (1); systemic primary carnitine deficiency disease (1); propionic acidemia (2); beta-ketothiolase deficiency (1); isovaleric acidemia (1); multiple carboxylase deficiency (2); Albinism (27); Glutaric Aciduria (1); homocystinuria (5); histidine metabolism disease (1); cystinuria (2); urea cycle disorder (10); glycine encephalopathy (2); maple syrup urine disease (5); alkaptonuria (1); hyperlysinemia (1); tyrosinemia (3); hyperhomocysteinemia (5); phenylketonuria (4)

Genes annotated directly: confidence 5, MedlinePlus | confidence 4, UniProtKB-KW (7):
BCKDHA SLC3A1 BCKDHB DBT PAH SLC7A9 GCDH

Genes annotated directly: confidence 5, MedlinePlus (65):
- BTD (biotinidase)
- DLD (dihydrolipoamide dehydrogenase)
- DNAJC19 (DnaJ heat shock protein family (Hsp40) member C19)
- ARG1 (arginase 1)
- PCCB (propionyl-CoA carboxylase subunit beta)
- AMT (aminomethyltransferase)
- SLC25A1 (solute carrier family 25 member 1)
- PRODH (proline dehydrogenase 1)
- MMUT (methylmalonyl-CoA mutase)
- SLC22A5 (solute carrier family 22 member 5)
- MAT1A (methionine adenosyltransferase 1A)
- PCCA (propionyl-CoA carboxylase subunit alpha)
- GSS (glutathione synthetase)
- HLCS (holocarboxylase synthetase)
- TAFAZZIN (tafazzin, phospholipid-lysophospholipid transacylase)
- CPS1 (carbamoyl-phosphate synthase 1)
- SERAC1 (serine active site containing 1)
- PHGDH (phosphoglycerate dehydrogenase)
- MTR (5-methyltetrahydrofolate-homocysteine methyltransferase)
- GLDC (glycine decarboxylase)
- D2HGDH (D-2-hydroxyglutarate dehydrogenase)
- MCCC1 (methylcrotonyl-CoA carboxylase subunit 1)
- GNMT (glycine N-methyltransferase)
- AASS (aminoadipate-semialdehyde synthase)
- MAOA (monoamine oxidase A)
- HAL (histidine ammonia-lyase)
- MMAA (metabolism of cobalamin associated A)
- SLC6A8 (solute carrier family 6 member 8)
- MCEE (methylmalonyl-CoA epimerase)
- ASL (argininosuccinate lyase)
- AHCY (adenosylhomocysteinase)
- PPM1K (protein phosphatase, Mg2+/Mn2+ dependent 1K)
- IVD (isovaleryl-CoA dehydrogenase)
- NAGS (N-acetylglutamate synthase)
- OPA3 (outer mitochondrial membrane lipid metabolism regulator OPA3)
- HGD (homogentisate 1,2-dioxygenase)
- SLC25A15 (solute carrier family 25 member 15)
- ACAT1 (acetyl-CoA acetyltransferase 1)
- GATM (glycine amidinotransferase)
- SLC7A7 (solute carrier family 7 member 7)
- ALDH5A1 (aldehyde dehydrogenase 5 family member A1)
- MMAB (metabolism of cobalamin associated B)
- MCCC2 (methylcrotonyl-CoA carboxylase subunit 2)
- OTC (ornithine transcarbamylase)
- ABAT (4-aminobutyrate aminotransferase)
- AUH (AU RNA binding methylglutaconyl-CoA hydratase)
- TAT (tyrosine aminotransferase)
- GAMT (guanidinoacetate N-methyltransferase)
- HPD (4-hydroxyphenylpyruvate dioxygenase)
- SLC25A13 (solute carrier family 25 member 13)
- L2HGDH (L-2-hydroxyglutarate dehydrogenase)
- FAH (fumarylacetoacetate hydrolase)
- ASS1 (argininosuccinate synthase 1)
- MTRR (5-methyltetrahydrofolate-homocysteine methyltransferase reductase)
- MMADHC (metabolism of cobalamin associated D)
- FH (fumarate hydratase)
- DCXR (dicarbonyl and L-xylulose reductase)
- MTHFR (methylenetetrahydrofolate reductase)
- CBS (cystathionine beta-synthase)
- IDH2 (isocitrate dehydrogenase (NADP(+)) 2)
- ACSF3 (acyl-CoA synthetase family member 3)
- PEPD (peptidase D)
- SLC6A19 (solute carrier family 6 member 19)
- CLPB (ClpB family mitochondrial disaggregase)
- ALDH4A1 (aldehyde dehydrogenase 4 family member A1)

Genes annotated directly: confidence 4, UniProtKB-KW (7):
QDPR PTS SUGCT ETFB ETFDH GCH1 ETFA

Further genes annotated to more specific terms (32):
ACAD9, AMPD1, AP3B1, AP3D1, BLOC1S3, BLOC1S5, BLOC1S6, DCT, DDC, DTNBP1, GPR143, HPS1, HPS3, HPS4, HPS5, HPS6, KIT, LRMDA, LYST, MC1R, MITF, MLPH, MYO5A, OCA2, RAB27A,
SLC24A5, SLC45A2, SNAI2, SUCLA2, SUOX, TYR, TYRP1
